Diamond-Blackfan anemia 5
Homo sapiens, Alliance of Genome Resources disease annotations

A Diamond-Blackfan anemia that has material basis in heterozygous mutation in the RPL35A gene on chromosome 3q29.

Identifier: DOID:0111883
Synonyms: DBA5; RPL35A-RELATED CONDITION; RPL35A-related Diamond-Blackfan anemia
Parent terms: is a autosomal dominant disease; is a Diamond-Blackfan anemia
Evidence codes: IAGP association of genotype and phenotype

Associated genes (1):
- RPL35A (ribosomal protein L35a): implicated, IAGP PMID:22689679; IAGP PMID:18535205; IAGP
